# Ripk2

Organism: Mus musculus
Source: miEAA, miRTarBase mature

microRNAs (2):
- mmu-miR-150-5p
- mmu-miR-26a-5p
